Organism: Homo sapiens
Source: miEAA, NPInter mature

microRNAs (23):
hsa-miR-1269a, hsa-miR-1288-3p, hsa-miR-190a-5p, hsa-miR-190b-5p, hsa-miR-21-3p, hsa-miR-219a-1-3p, hsa-miR-378a-3p, hsa-miR-378b, hsa-miR-378c, hsa-miR-378d, hsa-miR-378e, hsa-miR-378f, hsa-miR-378h, hsa-miR-378i, hsa-miR-422a, hsa-miR-452-3p, hsa-miR-4676-3p, hsa-miR-485-3p, hsa-miR-505-3p, hsa-miR-518c-3p, hsa-miR-590-3p, hsa-miR-654-3p, hsa-miR-892c-3p

microRNA set: SOX7
